# intestine (part 8 of 9)

Organism: Caenorhabditis elegans
Source: WormBase anatomy annotations
Further genes annotated only to more specific terms: 619

A chain of very large cuboidal cells forming a wide central lumen in which food arrives from the posterior pharynx, is digested, and from which waste products proceed to the rectum.  Intestinal rings form in groups of two and four cells surrounding the common lumen; thus the epithelium is only one cell deep at any point, with neighboring cells firmly secured to their neighbors by apical adherens junctions.  These cells have very large nuclei and many large vacuoles, yolk granules, and other inclusions; the latter increase in number and electron density as the animal ages.

Genes expressed here: enriched, WBPaper00026980, continued:
famh-136 F09E10.5 algn-11 T25D3.3 pat-4 vps-26 pfd-2 let-4 mdt-11 T27F6.8 ttr-20 swt-7 thoc-7 enu-3.3 coq-2 attf-3 Y54H5A.2 C04F12.7 F20G2.2 Y40B1B.7 C13F10.6 ipp-5 F40F8.12 F35H10.5 Y65B4A.2
ddx-10 F31D4.2 sao-1 pugs-8 F26D11.2 T12B3.2 F53F10.8 trpp-3 T21G5.12 Y106G6A.4 rplp-2.1 nemt-1 grd-1 lsm-4 Y57G11C.1147 gcc-2 F40F9.11 Y41D4B.18 rpac-19 glb-23 C47A4.5 fndc-1 psf-2 B0361.14 lntl-1
ZK686.6 mrpl-30 marb-1 Y106G6D.6 ZK809.8 zmp-1 F32D8.14 mlc-2 T26C5.3 zip-9 F09E5.8 ttr-30 frpr-3 K07A1.13 mrpl-23 rpl-38 F53F10.6 sss-2 rbm-3.1 F25E2.2 pdfr-1 T06A10.2 eral-1 Y44A6D.1 C27B7.6
hsp-16.11 nfu-1 F01F1.3 F21D5.4 K07F5.6 T01B7.13 wsp-1 ZK418.5 ZK1127.12 nhr-100 srbc-34 pmlr-1 cox-5A Y11D7A.10 nmrk-1 pgm-3 adsl-1 eva-1 apn-1 gst-24 lips-7 cdh-5 nspc-20 eri-1 F25E5.8
T07D4.2 skr-20 T08G5.1 C24D10.6 F42A9.6 ncs-1 coa-6 dnj-14 klc-1 ZK1290.5 cyp-14A5 tin-13 unc-87 R13A1.10 bath-38 W04A4.2 rpl-29 B0495.9 F52H2.5 sms-2 T22F3.10 cec-10 W02D3.12 klp-10 T22C1.6
F26D11.13 fcd-2 cya-1 D2024.5 C45B2.2 eif-3.K msa-1 F08B6.1 C35D10.5 nxf-1 F36F2.1 cpi-1 rap-3 txt-17 mrpl-49 ZK938.1 rps-26 slc-25A46 memb-2 W03D2.6 K07E8.4 ZK994.1 clec-118 R07E4.3 C34C12.8
ttr-18 D2023.4 ZC262.5 mrpl-45 rpt-4 C24D10.2 nlp-47 pbs-6 rmd-1 Y57E12AL.6 F41G3.6 F22B5.10 pas-3 Y40C5A.4 xnd-1 drh-2 grl-2 vps-32.2 vha-4 frpr-14 W02D9.7 skr-19 T09B4.5 mrpl-48 bath-44
F56H11.6 F47D12.3 C25G4.3 tts-2 mrpl-50 R07B7.20 dlat-2 C37H5.13 K03B4.1 Y116A8C.30 trap-3 ZC21.8 ZK632.9 F26F4.9 C06E1.11 T04C9.3 tag-209 taf-10 T09B4.6 fbxa-116 F22B8.7 evl-20 ctf-18 rfgp-1 aprt-1
cct-6 gtap-1 nuaf-6 bca-2 vha-9 trpp-6 hrpk-2 C36E6.2 M01E11.1 gclm-1 T23B7.2 rpl-36 K07A1.21 Y39B6A.13 ttr-14 Y50D4C.2 R12C12.6 F02E9.1 R04F11.2 ZK1127.4 F46H5.2 anat-1 eif-3.I aly-3 rpl-19
clc-11 igdb-2 rbx-1 C24G6.8 F26D11.1 Y73F4A.2 K11D12.7 dpm-3 rpn-12 arv-1 F12A10.2 tmyb-1 grsp-2 W09G12.6 lin-7 mat-3 henn-1 rpl-39 cct-7 mlt-10 F38B2.4 snr-6 sec-61.G F22E5.6 pgap-1
M02F4.1 Y45G12C.3 ZK686.3 pigq-1 W05H12.4 ZK637.14 K05C4.7 snu-23 C48E7.7 mmad-1 his-74 F25H9.7 pdr-1 ZK909.3 algn-13 F52B5.2 mpst-7 pcs-1 sto-1 pigc-1 poml-1 iff-1 set-9 fbxc-6 dnj-21
ZK686.1 ltah-1.1 F59E12.17 chch-3 dhs-12 T13F2.9 F54A3.5 T28F2.2 dcn-1 ZK1127.13 M176.11 C25H3.7 Y47D3A.31 rexd-1 T23F2.3 prp-38 vha-10 arl-5 snrp-27 F10E7.9 T23C6.4 F41E7.6 Y76A2B.4 cal-2 T28B8.1
ZK938.11 ate-1 F17C11.4 K11D12.11 skr-16 mpdu-1 Y43F8C.3 gpaa-1 mlt-3 T25G3.1 hil-4 sss-1 JC8.4 emb-4 mmab-1 mpc-2 C55A6.4 H01G02.4 F15G9.2 mtx-2 K04C2.3 R05H5.4 nep-16 B0361.4 T13F2.2
nhr-89 Y37E11B.2 par-5 hsp-12.2 Y50E8A.2 K09C6.9 flp-1 flp-10 fib-1 lmtr-3 crls-1 D1054.3 nuaf-3 T02H6.11 drsh-1 rps-3A snap-1 pfd-4 ZC477.7 mdt-29 C23H3.2 acr-16 ndab-2 F13G3.10 ife-1
dhp-2 F23B12.4 F45H10.2 B0035.3 cus-2 sftd-3 Y23H5A.2 dnj-30 F17E9.15 F39B2.3 C35D10.1 atp-5 rpc-25 nduf-6 ZK1236.5 mdt-4 F08G2.4 H38K22.8 kup-1 K01A2.5 gpch-1 lbp-2 F16B4.4 C49C8.8 F45D3.3
F40F8.4 Y69A2AR.28 C32D5.8 Y61A9LA.10 snx-3 wshc-2 C52B9.10 F26E4.14 F17C11.26 pmpl-1 psf-3 gut-2 pges-2 F44E7.4 pdcd-2 C33F10.12 K03B8.8 C30B5.2 ntl-4 clsp-1 ccnk-1 C06C6.10 spig-15 Y37D8A.6 aco-2
F29A7.4 Y38E10A.22 nspc-9 ekl-7 F13G3.7 ttr-16 T09A5.5 pbs-7 algn-12 C18D11.1 atp-4 fbxb-70 etfb-1 pfkb-1.1 cni-1 Y71H2AM.6 rpl-13 tni-1 rab-7 C08F8.9 hda-2 set-30 pck-1 Y69H2.7 C53B7.3
E02H1.1 F44E5.4 F45E1.4 F21C10.10 T28C6.11 F44E7.9 M60.4 F59E12.16 snrp-3 cutl-1 str-9 vha-2 C37A2.8 Y105C5A.1274 cpn-1 hpo-31 timp-1 ttr-15 C06A6.2 rps-28 F22E12.3 F29A7.6 F25B4.7 C27B7.7 C39F7.1
fig-1 F02E9.5 rpb-6 F21H7.12 ttr-47 Y17D7B.5 mrpl-22 sup-36 C39E9.8 K07A1.4 F55A3.6 rab-11.2 asg-2 C36B1.14 Y71H2AM.20 spig-18 zipt-7.2 C09G4.4 K08D10.9 T02G5.4 eri-9 E04F6.8 C14A4.9 tass-1 dnj-22
pno-1 cox-5B mage-1 nlp-67 Y17G9B.5 T08D2.5 R13A5.7 C48B4.6 trap-4 spcs-1 parp-2 nprl-2 zyg-8 dnj-19 mdt-10 B0035.15 zfyv-19 far-7 dbd-17 spp-13 nlp-26 C25H3.14 H14E04.2 T19D12.3 bag-1
R186.8 F58E6.11 txdc-9 far-5 cdc-37 mrpl-51 C01H6.8 hsp-25 rnh-1.1 rsp-5 csn-2 rbmx-2 W07E11.1 ZK1248.11 mpst-1 T07C4.3 chw-1 C23G10.2 Y65B4A.8 golg-5 mlck-1 F47D12.9 T14B4.8 W04C9.4 T16A9.3
vps-20 R53.4 Y41E3.8 vps-72 calm-1 ced-5 psme-4 zhit-1 F07H5.5 rbm-25 elb-1 ctg-1 mlc-1 pgam-5 B0280.11 T06E4.7 tppp-1 mppb-1 dnj-16 acs-21 spch-3 nrde-1 F21D5.6 F28C6.8 copz-1
nssp-65 C30H6.8 cox-16 F56C9.3 dpy-21 enee-1 F21D5.5 nhr-138 lelo-2 dbd-8 tcer-1 F22E5.23 ccdc-47 taap-1 R05D3.6 dos-1

Genes expressed here: enriched, WBPaper00026980; WBPaper00050990 (88):
Y19D10A.16, Y106G6D.5, let-716, glct-6, F30A10.13, gop-2, F32D8.5, tsen-54, F32D8.13, flap-1, fbxc-3, R07E5.11, agt-1, uncp-18, spd-2, ubh-2, dnc-4, pgap-2, F25G6.9, C13G5.2, rbg-2, D2045.7, dis-3, mib-1, C24H11.5,
F48C1.5, ZC487.1, xpa-1, E02H9.3, C49C8.2, use-1, shpk-1, F21E9.2, R144.6, cyk-1, coa-5, mtk-1, F26F4.2, fbxa-114, fbxc-1, fbxa-164, txt-6, ptp-5.2, tufm-2, E02H1.5, C16C10.1, T10B11.8, zhit-2, C03B1.7, rsp-7,
rde-2, K07A12.5, psmd-9, C05D11.13, spig-10, pigb-1, T13H5.8, utp-11, pgph-1, Y105C5A.9, T14B4.3, T26A5.6, rpap-3, F23F1.4, C42D4.18, T08G11.3, ubh-3, tsp-13, F58H1.8, pcbd-1, C49H3.4, F22E5.7, F42H10.6, R07B7.8, F28E10.5,
T18D3.6, eol-1, fbxa-72, swd-2.1, thoc-5, F16G10.15, F25H2.12, ZK856.18, smg-7, lys-5, F40F8.11, dhhc-1, ZK822.1

Genes expressed here: enriched, WBPaper00026980; WBPaper00040985 (39):
- C08G5.7 (EGF-like domain-containing protein;GED domain-containing protein)
- nra-1 (Nicotinic receptor-associated protein 1)
- tos-1 (Target Of Splicing)
- osta-3 (Organic solute transporter alpha-like protein 3)
- ZK673.2 (putative adenylate kinase isoenzyme ZK673.2)
- twk-28 (Potassium channel domain-containing protein)
- D2023.1 (Cytochrome b5;Cytochrome b5 heme-binding domain-containing protein;Serpentine Receptor, class T)
- C06B3.6 (DUF3444 domain-containing protein)
- ptc-3 (Protein patched homolog 3)
- Y40B10A.4 (pseudo)
- lron-11 (eLRR (extracellular Leucine-Rich Repeat) ONly)
- F25B5.3 (5'-nucleotidase;Putative cytosolic 5'-nucleotidase 3;Transposase)
- camt-1 (Calmodulin-binding transcription activator homolog 1)
- repo-1 (Splicing factor 3A subunit 2)
- F45D3.4 (uncharacterized protein)
- pqn-53 (Prion-like-(Q/N-rich)-domain-bearing protein)
- uda-1 (Nucleoside-diphosphatase uda-1)
- hil-3 (Histone H1.3)
- hrg-13 (Heme Responsive Gene)
- gap-2 (Ras GTPase-activating protein gap-2)
- K04G2.9 (MARVEL domain-containing protein)
- lgc-54 (Ligand-Gated ion Channel)
- slc-17.1 (Sialin)
- alh-11 (Aldehyde dehydrogenase domain-containing protein)
- rfk-1 (riboflavin kinase)
- F20D1.3 (Protein Skeletor)
- F13D12.8 (Col_cuticle_N domain-containing protein)
- frm-10 (FERM domain-containing protein 8)
- ran-4 (putative nuclear transport factor 2)
- Y106G6H.8 (Transmembrane protein 256 homolog)
- R08D7.4 (Complex 1 LYR protein domain-containing protein;Complex1_LYR_dom domain-containing protein)
- R11D1.7 (Seven TM Receptor)
- rab-3 (Ras-related protein Rab-3)
- rab-11.1 (Ras-related protein rab-11.1)
- F07H5.4 (pseudo)
- rcan-1 (Calcipressin-like protein)
- lin-54 (CRC domain-containing protein;Protein lin-54)
- let-756 (Protein let-756)
- F52A8.1 (DUF2650 domain-containing protein)

Genes expressed here: enriched, WBPaper00026980; WBPaper00037950 (68):
- acdh-9 (Isobutyryl-CoA dehydrogenase, mitochondrial)
- arx-5 (putative actin-related protein 2/3 complex subunit 3)
- C25F9.4 (SNF2 N-terminal domain-containing protein)
- C31H5.7 (DUF4440 domain-containing protein)
- cest-33 (Esterase cest-33)
- clc-32 (CLaudin-like in Caenorhabditis)
- cogc-5 (Conserved oligomeric Golgi complex subunit 5)
- cpt-4 (Choline/carnitine acyltransferase domain-containing protein)
- dod-20 (Downstream Of DAF-16 (regulated by DAF-16))
- E03H4.8 (COPA/B second beta-propeller domain-containing protein)
- F09E5.11 (Transmembrane protein 199)
- F09F7.6 (Ferritin)
- F10D2.10 (Hydrolase_4 domain-containing protein)
- F13A7.11 (Ubiquitinyl hydrolase 1)
- F25H2.4 (MPN domain-containing protein)
- F26A3.1 (Lipid droplet-associated hydrolase)
- F28B3.10 (Chloride channel protein CLC-d)
- F30F8.5 (MATH domain-containing protein)
- F44G4.1 (Brix domain-containing protein F44G4.1)
- F46C8.1 (uncharacterized protein)
- F52B11.2 (putative phosphomannomutase)
- F53F1.3 (NADP-dependent oxidoreductase domain-containing protein)
- F58H1.3 (Enolase-phosphatase E1)
- F59B1.8 (CHK kinase-like domain-containing protein)
- fbxa-150 (F-box domain-containing protein)
- fbxa-162 (pseudo)
- gst-1 (Glutathione S-transferase P)
- hint-1 (Histidine triad nucleotide-binding protein 1)
- K03B8.6 (uncharacterized protein)
- K08D8.2 (Membrane protein UL56)
- K10B2.4 (Protein Asterix)
- K12C11.1 (Peptidase M24 domain-containing protein;Xaa-Pro dipeptidase)
- kbp-3 (Kinetochore-binding protein 3)
- lact-9 (Beta-lactamase-related domain-containing protein)
- lido-10 (LIn-8 Domain containing)
- lido-9 (Alcohol dehydrogenase transcription factor myb/sant-like protein)
- lmtr-5 (Late endosomal/lysosomal adaptor and MAPK and MTOR activator 5)
- lpd-2 (LiPid Depleted)
- lsm-5 (U6 snRNA-associated Sm-like protein LSm5)
- mrpl-11 (Large ribosomal subunit protein uL11m)
- mrpl-12 (Mitochondrial Ribosomal Protein, Large)
- mrpl-54 (Large ribosomal subunit protein mL54)
- mrps-28 (Mitochondrial Ribosomal Protein, Small)
- ndx-3 (Nudix hydrolase 3)
- nol-14 (Nucleolar protein 14)
- nspd-7 (Nematode Specific Peptide family, group D)
- prx-10 (Peroxisome biogenesis factor 10;Tryptophan--tRNA ligase, mitochondrial)
- prx-14 (Peroxisomal membrane protein PEX14)
- prx-19 (Putative peroxisomal biogenesis factor 19)
- puf-12 (Pumilio domain-containing protein 12)
- R186.3 (ADP-ribosylation factor-related protein 1)
- rbm-3.2 (RRM domain-containing protein)
- snr-7 (putative small nuclear ribonucleoprotein G)
- spcs-2 (Signal peptidase complex subunit 2)
- spig-13 (Skp1_POZ domain-containing protein;small protein in glia)
- srw-86 (PH domain-containing protein)
- T05B9.1 (Nuclear receptor domain-containing protein)
- T11B7.2 (50S ribosomal protein L17;Ribosomal_L30_N domain-containing protein)
- T16G1.9 (EIF3k)
- T23G7.3 (G-patch domain-containing protein)
- T28C6.10 (Transposase)
- trmt-10A (tRNA (guanine(9)-N(1))-methyltransferase)
- tsp-10 (Tetraspanin)
- Y106G6E.4 (putative 5-formyltetrahydrofolate cyclo-ligase)
- Y65B4BL.7 (uncharacterized protein)
- ZC239.13 (BTB domain-containing protein;Potassium channel tetramerization-type BTB domain-containing protein)
- ZK1098.11 (Protein NATD1)
- ZK1307.8 (Glucosidase 2 subunit beta)

Genes expressed here: enriched, WBPaper00026980; WBPaper00037950; WBPaper00051039 (19):
C17H12.6, C25F9.9, cbp-2, cTel55X.1, ctsa-3.1, dhrs-4, dhs-3, dpyd-1, ech-6, F01D5.5, gpx-7, K04G11.3, math-3, prx-13, R193.2, scav-6, tag-10, VF13D12L.3, Y47H9C.1

Genes expressed here: enriched, WBPaper00026980; WBPaper00046338; WBPaper00050990 (5):
nhr-227, nhr-130, nhr-102, dro-1, W03F9.2

Genes expressed here: enriched, WBPaper00026980; WBPaper00037950; WBPaper00050990 (17):
- F07C6.2 (uncharacterized protein)
- math-39 (MATH domain-containing protein)
- ech-8 (Enoyl-CoA Hydratase)
- ZK856.5 (Metallophos domain-containing protein)
- math-41 (MATH domain-containing protein)
- kgb-2 (Stress-activated protein kinase JNK)
- arrd-7 (Arrestin C-terminal-like domain-containing protein)
- ZC239.17 (Potassium channel tetramerization-type BTB domain-containing protein)
- fbxa-182 (FTH domain-containing protein)
- T10B11.5 (DUF1273 family protein)
- bath-46 (BTB domain-containing protein)
- T16G1.7 (CHK kinase-like domain-containing protein)
- M04C3.2 (SNF2 N-terminal domain-containing protein)
- F13E9.13 (BtpA/SgcQ family protein)
- fbxa-158 (F-box domain-containing protein)
- C25F9.6 (Rubis-subs-bind domain-containing protein)
- Y41D4B.15 (CUB_2 domain-containing protein)

Genes expressed here: enriched, WBPaper00026980; WBPaper00029359 (17):
B0041.5, mdt-18, rps-5, sdhd-1, nars-1, ifb-1, hach-1, lin-28, F33H2.3, ttr-2, rab-1, nssp-7, C06G4.4, rps-29, mars-1, zig-7, exc-7

Genes expressed here: enriched, WBPaper00026980; WBPaper00037950; WBPaper00040985 (6):
K09E9.1 lbp-7 gcsh-2 pho-14 mekk-3 F37B12.3

Genes expressed here: enriched, WBPaper00026980; WBPaper00040985; WBPaper00051039 (17):
ifbp-1 E01G4.3 C07H4.1 F07H5.3 nhr-31 cyp-33A1 R07E3.4 ZK470.2 trpp-12 F26A3.4 R03G8.3 ncs-2 dap-1 W01C8.5 R12C12.9 ras-1 C49G7.10

Genes expressed here: enriched, WBPaper00026980; WBPaper00046338 (5):
- ada-2 (SANT domain-containing protein)
- nhr-120 (Nuclear Hormone Receptor family)
- nhr-96 (Nuclear hormone receptor family member nhr-96)
- R144.3 (C2H2-type domain-containing protein)
- sop-2 (Polycomb protein sop-2;SAM domain-containing protein)

Genes expressed here: enriched, WBPaper00026980; WBPaper00037950; WBPaper00061340 (4):
- C26F1.1 (Prion-like-(Q/N-rich)-domain-bearing protein)
- nlp-31 (QWGYGGY-amide)
- poml-2 (Arylesterase)
- D1022.4 (Dienelactone hydrolase domain-containing protein)

Genes expressed here: enriched, WBPaper00026980; WBPaper00050990; WBPaper00051039 (10):
- sph-1 (MARVEL domain-containing protein)
- nmgp-1 (Neuronal Membrane GlycoProtein)
- R07B7.9 (Lipase_GDSL domain-containing protein)
- Y69A2AR.12 (Chitin-binding type-2 domain-containing protein)
- math-18 (MATH domain-containing protein)
- E02H9.2 (pseudo)
- let-383 (uncharacterized protein)
- H43E16.1 (VWFA domain-containing protein)
- C49A9.3 (DUF272 domain-containing protein)
- srh-237 (Serpentine Receptor, class H)

Genes expressed here: enriched, WBPaper00026980; WBPaper00051039; WBPaper00065841 (7):
ZC395.5 tag-120 F08G2.5 vit-1 R01B10.3 T05E12.6 C32F10.4

Genes expressed here: enriched, WBPaper00026980; WBPaper00049334; WBPaper00051039 (10):
- B0457.6 (uncharacterized protein)
- cpt-5 (Choline/carnitine acyltransferase domain-containing protein)
- F38A1.9 (DUF7154 domain-containing protein)
- ZK1055.7 (Protein F37C4.5)
- C49A9.2 (Telo_bind domain-containing protein)
- DC2.5 (DeHydrogenases, Short chain)
- H03A11.2 (NLPC_P60 domain-containing protein)
- K08D8.3 (CUB-like domain-containing protein)
- acbp-3 (Acyl-CoA-binding protein homolog 3)
- Y41C4A.11 (LITAF domain-containing protein)

Genes expressed here: enriched, WBPaper00026980; WBPaper00051245 (5):
C08E3.1, F15G9.1, mff-2, mpc-1, rfip-2

Genes expressed here: enriched, WBPaper00026980; WBPaper00049334; WBPaper00050990 (4):
clec-209, F56A4.2, idpa-3, nape-1

Genes expressed here: enriched, WBPaper00026980; WBPaper00049334 (6):
Y37A1B.7 R12E2.15 idpc-4 F41F3.3 spia-1 bath-26

Genes expressed here: enriched, WBPaper00028802 (4):
ulp-4 nap-1 rps-27A C39B10.3

Genes expressed here: enriched, WBPaper00029359; WBPaper00040985 (4):
- abl-1 (F-actin binding domain-containing protein;Tyrosine-protein kinase;Tyrosine-protein kinase abl-1)
- his-4 (Histone H2B 2)
- ifg-1 (MIF4G domain-containing protein)
- vps-36 (Vacuolar protein-sorting-associated protein 36)

Genes expressed here: enriched, WBPaper00029359 (88):
Y71F9AL.9, lag-2, molo-1, myo-3, rps-7, nhr-132, unc-37, tep-1, vps-16, pdi-2, T01G1.2, apb-1, hipr-1, npr-6, act-3, ddo-3, C16C10.4, blos-2, hmg-5, che-11, madd-2, cpd-1, col-38, ergi-1, F53C11.5,
lhpp-1, egg-5, W08E12.5, spon-1, ttn-1, max-1, ceh-2, gly-11, srgp-1, F38A5.2, unc-47, efhd-1, ttr-8, F56C9.10, cdc-25.3, rgs-5, unc-25, W02B3.4, ceh-28, ddx-17, vab-15, egl-27, lsy-27, F37A4.6, tbb-2,
sec-22, ran-3, ubc-3, unc-115, alp-1, cfh-1, pxd-1, pgp-4, F16A11.1, nmy-1, arg-1, spex-3, rgs-1, C17G1.5, mtre-1, nfya-1, grh-1, git-1, dog-1, ubc-25, F43B10.1, gld-2, K08E7.8, best-3, rpl-4,
Y53C12B.1, mlc-3, ceh-17, Y54G2A.11, tag-18, R07E5.4, cnx-1, dgk-1, sul-3, dac-1, D1054.10, slfl-5, unc-5

Genes expressed here: enriched, WBPaper00029359; WBPaper00051039 (4):
anc-1, hum-5, ivns-1, rskn-2

Genes expressed here: enriched, WBPaper00037950 (286):
F56B3.11, srdf-2.2, Y40C7B.4, clec-45, F57H12.6, cisd-1, F36F2.7, lect-2, prdx-6, F52D1.2, sdz-19, F40G9.6, F18G5.6, tsct-1, fbxb-41, F07C3.9, gfm-1, F30A10.9, R12E2.8, vha-11, mrps-30, pals-39, F10D7.3, T05F1.9, F44D12.2,
C37H5.5, C03B1.5, K01D12.1, lido-12, tag-229, acdh-12, cest-35.1, F26F2.4, F38A1.6, fipr-26, F18E3.13, clc-21, W04B5.1, K11H3.3, F45E12.5, clec-174, ZK1248.19, fbxa-24, cyp-32B1, T06C12.12, C40H1.8, F12A10.1, T19D12.9, fbxb-91, lact-3,
lips-12, Y39B6A.29, rpc-11, ath-1, kbp-1, fbxb-104, Y46H3C.5, sec-61.B, F21A3.2, F36A2.9, Y55F3AM.11, T12G3.4, D1053.3, air-1, kbp-4, F58E6.4, clu-1, nlp-33, nst-1, cyp-13B1, mrps-24, H06I04.3, F34D10.4, pigx-1, fbxa-85,
F41B4.3, math-21, C14B9.2, skr-15, cps-6, skr-13, fbxa-65, B0348.2, R08D7.7, alh-3, C36B1.13, ciao-2B, orc-5, cpg-24, klp-11, T12G3.2, K11H12.5, arrd-24, K08D10.10, hex-5, C47D12.5, C31H2.4, C53A5.9, K07C5.2, F33H2.6,
txdc-17, tbx-11, C15H11.11, mrps-26, F26D11.12, C49G7.12, K12H4.3, lips-11, gldi-11, nxnr-1, cln-3.3, tmem-208, serp-1.2, C37C3.10, dhp-1, prg-1, F53F4.16, K02B12.2, jmjd-3.2, R05D8.11, C25F6.1, T26H5.10, F31E8.4, fbxa-18, lido-8,
dsl-2, T28C12.2, sdz-28, Y53F4B.39, vet-6, lido-11, sdz-6, immp-1, cest-35.2, comt-3, Y71H2AM.14, Y94H6A.12, K02E2.6, F22E5.20, C24H10.2, Y49E10.21, Y38H6C.8, pyc-1, trx-2, lam-2, nceh-1, F18A11.3, spex-2, baf-1, R10E8.3,
C50H2.13, aat-4, Y26D4A.3, F07H5.13, gst-28, C10A4.10, E02H4.4, stdh-2, B0205.13, F11C1.1, E04F6.4, nspg-3, C08F1.6, nlp-34, F11D11.3, C23F12.4, T14G8.3, clec-167, C48B6.10, jmjc-1, flh-3, aps-1, fbxb-111, Y57G11B.2, pals-33,
rol-6, F55F8.2, psme-3, C24A3.4, clec-32, sdz-27, ZK1053.4, C24H12.4, exos-4.2, F55C9.3, K01D12.8, fbxc-51, Y18H1A.11, clec-71, T07H3.7, tin-10, ceh-40, Y75B8A.39, C25D7.5, cogc-6, etfr-1, Y47D3A.21, gst-39, C39D10.8, mans-3,
ZK355.8, F20D6.11, tag-335, pugs-6, erd-2.2, tufm-1, C18A3.3, zhit-3, F16G10.6, B0228.1, F54H5.2, B0454.5, cyp-37B1, bath-10, dhs-20, dbd-2, Y65A5A.1, cpr-2, scpl-4, eef-1B.2, Y110A2AL.4, prx-1, F35G12.7, Y39G8B.7, C35E7.5,
K07F5.12, F07C6.6, ttr-34, D1054.18, nep-8, H14A12.5, mrpl-36, fbxa-186, C17F4.8, K08F4.12, ech-1.1, K08H2.4, fbxa-52, mtp-18, K08D8.1, Y116A8B.4, F40D4.12, gtnt-12, Y94H6A.5, Y45G5AM.5, Y43F8B.9, C27D8.3, ZK813.6, gtnt-10, R04D3.4,
W04A8.5, C55A6.11, idh-2, T24E12.2, pes-1, mlc-6, pri-1, algn-5, fbxa-166, ril-2, C17C3.3, K04G2.10, ZC196.2, CE7X_3.2, Y75B8A.18, hex-1, F22E5.2, C08F1.10, fbxa-163, T05F1.11, F20E11.17, gtnt-28, fbxc-18, vha-3, F58E6.8,
dom-3, xtr-1, F29B9.1, F55C9.5, F44E2.9, K07G6.1, R07A4.3, nhr-2, pcyt-2.1, mps-4, rnh-1.3

Genes expressed here: enriched, WBPaper00037950; WBPaper00050990 (89):
- math-37 (MATH domain-containing protein)
- F44B9.10 (Phospholipase A2)
- K12C11.6 (Copper transport protein)
- Y18D10A.22 (pseudo)
- ech-9 (Enoyl-CoA Hydratase)
- R10E8.8 (F-box domain-containing protein)
- Y17D7C.2 (ADP-ribosyl cyclase/cyclic ADP-ribose hydrolase)
- Y26D4A.21 (uncharacterized protein)
- F36A2.2 (tRNA-dihydrouridine(16/17) synthase)
- fbxa-141 (DUF38 domain-containing protein)
- C47F8.7 (uncharacterized protein)
- math-45 (MATH domain-containing protein)
- R03H10.7 (Replication protein A OB domain-containing protein)
- F19C7.2 (Serine protease K12H4.7)
- fbxa-115 (F-box domain-containing protein)
- Y66A7A.7 (IMV envelope protein)
- pals-18 (Protein containing ALS2cr12 (ALS2CR12) signature)
- pals-19 (Protein containing ALS2cr12 (ALS2CR12) signature)
- clec-37 (C-type lectin domain-containing protein)
- C06A5.12 (LEM-like domain-containing protein)
- F13H8.1 (Enhancer of polycomb-like protein)
- Y43F8B.13 (uncharacterized protein)
- Y6G8.5 (Fuz_longin_1 domain-containing protein)
- F56C4.4 (Activin_recp domain-containing protein)
- Y14H12A.2 (Ovule protein)
- B0507.8 (Protein containing ALS2cr12 (ALS2CR12) signature)
- C44E12.1 (Peptidase M20 dimerization domain-containing protein)
- W02D7.8 (Membrane protein US9)
- F19F10.3 (DUF4440 domain-containing protein)
- fbxa-21 (pseudo)
- C17H1.2 (Chemotaxis protein)
- Y70C5A.3 (DUF38 domain-containing protein)
- math-15 (MATH domain-containing protein)
- clec-64 (VWFA domain-containing protein)
- Y50D7A.10 (ADF-H domain-containing protein)
- pals-14 (Protein containing ALS2cr12 (ALS2CR12) signature)
- ZK1290.10 (uncharacterized protein)
- fbxa-157 (F-box domain-containing protein)
- gst-20 (glutathione transferase)
- F32A5.8 (DeHydrogenases, Short chain)
- C55B6.1 (Carbohydrate kinase FGGY C-terminal domain-containing protein;Glycerol kinase)
- Y43F8B.12 (uncharacterized protein)
- Y7A5A.2 (uncharacterized protein)
- F26G1.10 (TransThyretin-Related family domain)
- pha-1 (F-box domain-containing protein;FTH domain-containing protein)
- hrg-6 (Heme transporter hrg-6)
- D2021.4 (Acyl-CoA thioesterase-like C-terminal domain-containing protein;HotDog ACOT-type domain-containing protein)
- C53C11.5 (Protein tipE)
- R10E4.9 (Very-long-chain (3R)-3-hydroxyacyl-CoA dehydratase)
- F11E6.6 (uncharacterized protein)
- rcd-1 (Regulator of Cold-induced Diapause)
- F10G2.4 (uncharacterized protein)
- fbxa-190 (F-box domain-containing protein)
- T02C1.2 (RING-type E3 ubiquitin transferase)
- C52E2.5 (F-box domain-containing protein)
- C39D10.11 (SOCS box domain-containing protein)
- C39B10.7 (uncharacterized protein)
- nmat-1 (Nicotinamide-nucleotide adenylyltransferase)
- M04C9.3 (Pyroglutamyl-peptidase 1)
- T19C9.8 (CUB_2 domain-containing protein)
- nssp-5 (uncharacterized protein)
- tin-9.2 (Mitochondrial import inner membrane translocase subunit Tim10B)
- add-2 (Adducin-related protein 2;Class II aldolase/adducin N-terminal domain-containing protein)
- gly-4 (Glycosyltransferase 2-like domain-containing protein;Polypeptide N-acetylgalactosaminyltransferase 4)
- vhl-1 (von Hippel-Lindau tumor suppressor homolog)
- F36G3.2 (GNAT family N-acetyltransferase)
- cox-19 (CHCH domain-containing protein)
- fbxa-82 (DUF38 domain-containing protein;F-box domain-containing protein)
- F49C12.6 (Transmembrane protein 144)
- Y82E9BR.5 (uncharacterized protein)
- mrpl-37 (Large ribosomal subunit protein mL37)
- skr-14 (Skp1-related protein)
- Y52B11A.10 (MI domain-containing protein)
- afmd-2 (Abhydrolase_3 domain-containing protein;Alpha/beta hydrolase fold-3 domain-containing protein)
- K12C11.7 (Copper transport protein)
- acl-5 (Phospholipid/glycerol acyltransferase domain-containing protein)
- nstp-6 (Nucleotide Sugar TransPorter family)
- sek-4 (mitogen-activated protein kinase kinase)
- math-4 (MATH domain-containing protein)
- pals-31 (Protein containing ALS2cr12 (ALS2CR12) signature)
- Y39G8B.10 (ShKT domain-containing protein)
- ger-1 (GDP-L-fucose synthase)
- try-10 (Peptidase S1 domain-containing protein)
- C07D10.5 (PAP-associated domain-containing protein)
- ugt-18 (UDP-glucuronosyltransferase)
- fbxa-67 (F-box domain-containing protein)
- F08F1.3 (uncharacterized protein)
- pals-6 (Protein containing ALS2cr12 (ALS2CR12) signature)
- C27D9.2 (TransThyretin-Related family domain)

Genes expressed here: enriched, WBPaper00037950; WBPaper00051039 (54):
Y53F4B.1, F58F9.3, Y39H10B.2, pho-4, Y16B4A.2, F58A6.1, ajm-1, clec-84, H12D21.10, C36B1.6, ckc-1, mfsd-11, spp-6, H20E11.2, gtnt-1, Y87G2A.2, dhs-30, Y71F9B.9, acox-3, slc-17.6, aqp-9, ddo-1, Y71H2AM.12, F58F9.4, pkg-2,
C34F6.5, ttr-41, exc-15, C03H12.1, C41G7.8, nspg-11, C49C3.10, zipt-2.1, F56C9.8, F42F12.4, Y51B9A.9, Y45G12C.1, ZK1240.3, clec-80, rft-1, math-22, E04D5.4, ZC250.4, oac-6, F25A2.1, pfut-1, fbxa-219, C45E5.1, clc-12, C05D12.3,
C06B8.2, prx-3, T08B6.2, F17C11.13

Genes expressed here: enriched, WBPaper00037950; WBPaper00061340 (20):
alh-5, C10A4.3, C10C5.5, C17E7.13, C44H9.7, C48D1.5, cht-4, clec-196, clec-266, F10D2.8, F46E10.2, fbxa-135, idpp-4, ppt-1, rtkn-1, T19B10.2, T21E8.4, ttr-50, ttr-52, Y105E8B.9

Genes expressed here: enriched, WBPaper00037950; WBPaper00040985; WBPaper00051039 (11):
scav-4 fut-1 clec-258 amt-4 F10E9.12 T04F8.7 sptl-3 F22E5.1 Y49E10.18 K09D9.1 F49C12.7

Genes expressed here: enriched, WBPaper00037950; WBPaper00050990; WBPaper00051039 (40):
ugt-2, F20G2.5, fbxa-74, clec-204, dhs-7, F41C6.7, pcp-3, C44B7.11, gba-4, cest-13, fbxa-209, F17C11.6, fbxa-98, clec-166, F40G9.5, cest-32, sek-6, clec-54, mfsd-8.3, K11H12.3, chca-1, cest-8, asm-2, ZK896.5, fbxa-53,
pho-13, T10B10.8, F38B6.4, fut-6, twk-26, clc-15, dct-17, gba-1, Y9C9A.8, best-7, Y55F3BR.11, F43C9.1, fbxa-51, Y102A11A.1, chil-23

Genes expressed here: enriched, WBPaper00037950; WBPaper00051039; WBPaper00061340 (19):
clc-26, Y57A10A.14, cth-1, gln-3, ugt-46, hpo-15, F37C4.6, hacl-1, mecr-2, C44F1.1, ugt-49, semo-1, ugt-7, C34F6.11, ctl-2, M01H9.4, ugt-51, T24C12.3, F14B6.6

Genes expressed here: enriched, WBPaper00037950; WBPaper00040985 (11):
- F33D4.4 (Putative sphingolipid delta(4)-desaturase)
- C06E1.7 (Putative glycosyltransferase C06E1.7)
- C50F4.9 (Cocaine- and amphetamine-regulated transcript protein)
- dnj-7 (J domain-containing protein)
- C56E6.2 (Ras-related protein Rab-21)
- K11H3.5 (uncharacterized protein)
- serr-1 (Serine racemase)
- let-413 (PDZ domain-containing protein;Protein Scribble homolog let-413)
- wrt-5 (Warthog protein 5)
- F47D12.6 (uncharacterized protein)
- fbxc-34 (F-box domain-containing protein)

Genes expressed here: enriched, WBPaper00037950; WBPaper00051039; WBPaper00065841 (18):
fard-1, kola-1, F13B6.2, C51E3.10, Y102A11A.3, C24B9.3, npa-1, Y7A5A.1, kola-2, C18H7.11, ZK899.2, ech-7, tag-234, C12D12.1, Y47G6A.5, hrg-11.3, nspg-13, clec-62

Identifier: WBbt:0005772
Parent terms: is a organ; part of digestive tract; part of alimentary system
Child terms with annotated genes: intestinal lumen (1); intestinal cell (612); intestinal muscle (930)
